Organism: Homo sapiens
Source: Harmonizome dataset DisGeNET Gene-Phenotype Associations
Set type: phenotype
Association: gene-phenotype associations curated from genetic association studies
Measurement: genetic association by data aggregation from genome-wide association and other genetic association studies

Genes (17):
- CACNA1C (calcium voltage-gated channel subunit alpha1 C)
- CAV3 (caveolin 3)
- CDH23 (cadherin related 23)
- DSC2 (desmocollin 2)
- DTNA (dystrobrevin alpha)
- GYG1 (glycogenin 1)
- JUP (junction plakoglobin)
- LMNA (lamin A/C)
- PKP2 (plakophilin 2)
- PLN (phospholamban)
- POLG (DNA polymerase gamma, catalytic subunit)
- POLG2 (DNA polymerase gamma 2, accessory subunit)
- RRM2B (ribonucleotide reductase regulatory TP53 inducible subunit M2B)
- RYR2 (ryanodine receptor 2)
- SLC25A4 (solute carrier family 25 member 4)
- TGFB3 (transforming growth factor beta 3)
- TWNK (twinkle mtDNA helicase)

Set: Ventricular Arrhythmia
Link: https://www.disgenet.org/browser/0/1/0/C1883529
